GO term: protein deglycase activity
Species: Sus scrofa
Database: Gene Ontology annotations
Description: Catalysis of the removal of a sugar or dicarbonyl from a glycated L-arginine, L-lysine or L-cysteine residue within proteins that have been attacked and modified by glyoxal or 2-oxopropanal.
Identifier: GO:0036524
Synonyms: glyoxylase III
Parent terms: is a hydrolase activity, acting on carbon-nitrogen (but not peptide) bonds, in linear amides; is a catalytic activity, acting on a protein
Aspect: molecular function
Evidence codes: IEA electronic annotation

Genes annotated directly (1):
- PARK7 (Parkinsonism associated deglycase): enables, IEA
